Trisomy
Homo sapiens, Enrichr library DisGeNET

Set type: genes associated with a disease
Resource: https://www.disgenet.org

Genes (208):
ABCG1, TP53, SOD2, CNTN6, SPN, IL6, ARHGAP20, BIRC3, SAMD9L, HAND2, MYCN, FAM3B, PRDM9, SRY, IL31RA, ALB, AURKA, IL33R, IGHV3-69-1, BCL10, CHL1, IRF4, ETV6, PLSCR4, RTL6,
MALT1, HMBS, UROD, NOTCH1, KRT7, MDM2, SCT, SMC3, STATH, RCAN1, EGF, ITGAM, FOXP1, ITGA4, IGHV3OR16-7, RABGAP1L, IGF1, GSTM1, FCER2, DERL2, CD19, PAX5, ABCC11, BCL6, HBA2,
PMP22, CLLS2, CGA, TFPI2, BCL2, TBX1, ALL1, OXA1L, SERPINA3, ABCC8, CTNNB1, TERT, APP, GAPDH, KMT2A, LPL, LRSAM1, DYRK1A, PAPPA, CD27, RAB4A, SLC29A2, GLB1, HBA1, PTCH1,
ISG20, BACH1, IL15, TRPS1, CLLU1, ITGB2, WHCR, IGHV1-12, ERBB2, AFP, SLC3A2, ICAM1, CD22, TWIST1, RET, GRIN2A, NANOG, ADCYAP1, XIST, MIR29B2, DICER1, HTC2, ITGAL, VHL, PAFAH1B1,
FAS, MTRR, GATA1, GLI1, MIR29C, CDKN2A, SNORD114@, JAK2, IL2RA, SOD1, NANOS3, CCL21, BCL2L11, PGF, KRAS, XRCC1, RUNX1, RGS13, PML, ERG, RNPC3, AR, B2M, PTPRC, RN7SL263P,
NFATC1, POU5F1, FUZ, ZAP70, SCLY, SHOX, MS4A1, CCND1, HSP90B1, U2AF1, ATM, AMH, MIR29B1, APEX1, IGH, GRB10, CD34, LOC102723407, TRRAP, NOS3, CD79B, CGB8, JUNB, MYC, HMGA2,
ETS2, KRT20, COL1A2, CGB5, BCL3, TFF1, EGFR, VCAN, TNFAIP3, MET, CCND2, HSPA13, DEL13Q14, NLRP12, HIP1R, IGF2, UMOD, FANCB, OAT, MYD88, PIM1, MME, GBA1, IFNA1, TNFRSF10C,
TALDO1, CD79A, CCR4, LTBR, RAB5A, S100A8, CDKN1B, SIM2, IFNA13, YWHAQ, CD38, HMGN1, GALT, CXCL12, CPM, AMACR, GSR, CD6, KIT, PCNA, DERL1, TAL1, MTHFR, IGF1R, LONP1,
MGMT, CGB3, BCR, MPO, CAT, IGHV4-39, P2RX7, DCAF7
